BIS(DIMETHYLAMINETHIOCARBONYL)MONOSULFIDE
Homo sapiens, Harmonizome dataset DGIdb Drug Targets 2026

Link: https://dgidb.org/results?searchType=drug&searchTerms=BIS(DIMETHYLAMINETHIOCARBONYL)MONOSULFIDE
Set type: drug
Association: protein-drug associations by data aggregation and curation
Measurement: association by data aggregation

Genes (8):
- PPARD (peroxisome proliferator activated receptor delta)
- HTT (huntingtin)
- ALDH1A1 (aldehyde dehydrogenase 1 family member A1)
- GMNN (geminin DNA replication inhibitor)
- VDR (vitamin D receptor)
- NFE2L2 (NFE2 like bZIP transcription factor 2)
- EHMT2 (euchromatic histone lysine methyltransferase 2)
- AR (androgen receptor)
